Gene list: LINC01299
Species: Homo sapiens
Database: Enrichr library lncHUB lncRNA Co-Expression
Set type: genes whose expression correlates most with the named gene across public RNA-seq samples
Resource: https://amp.pharm.mssm.edu/lnchub/

Genes (100):
- ABCA2 (ATP binding cassette subfamily A member 2)
- ADARB2 (adenosine deaminase RNA specific B2 (inactive))
- AK5 (adenylate kinase 5)
- AMER2 (APC membrane recruitment protein 2)
- ANKS1B (ankyrin repeat and sterile alpha motif domain containing 1B)
- APBB1 (amyloid beta precursor protein binding family B member 1)
- APLP1 (amyloid beta precursor like protein 1)
- B3GAT1 (beta-1,3-glucuronyltransferase 1)
- BACE1 (beta-secretase 1)
- BRINP1 (BMP/retinoic acid inducible neural specific 1)
- BRSK1 (BR serine/threonine kinase 1)
- CARNS1 (carnosine synthase 1)
- CDKL2 (cyclin dependent kinase like 2)
- CHADL (chondroadherin like)
- CLCN4 (Cl-/H+ antiporter 4)
- CLDN11 (claudin 11)
- CLDND1 (claudin domain containing 1)
- CMTM5 (CKLF like MARVEL transmembrane domain containing 5)
- CNDP1 (carnosine dipeptidase 1)
- CNP (2',3'-cyclic nucleotide 3' phosphodiesterase)
- CNTN2 (contactin 2)
- CNTNAP4 (contactin associated protein family member 4)
- CYP46A1 (cytochrome P450 family 46 subfamily A member 1)
- DBNDD2 (dysbindin domain containing 2)
- DLG2 (discs large MAGUK scaffold protein 2)
- DNAJC6 (DnaJ heat shock protein family (Hsp40) member C6)
- DNM3 (dynamin 3)
- DPYSL2 (dihydropyrimidinase like 2)
- DPYSL5 (dihydropyrimidinase like 5)
- ELAVL3 (ELAV like RNA binding protein 3)
- ERMN (ermin)
- EVI2A (ecotropic viral integration site 2A)
- FAM107A (family with sequence similarity 107 member A)
- FAM131B (family with sequence similarity 131 member B)
- FEZ1 (fasciculation and elongation protein zeta 1)
- FMNL2 (formin like 2)
- GJC2 (gap junction protein gamma 2)
- GNAO1 (G protein subunit alpha o1)
- GPR37 (G protein-coupled receptor 37)
- GPR62 (G protein-coupled receptor 62)
- GPRC5B (G protein-coupled receptor class C group 5 member B)
- GRM3 (glutamate metabotropic receptor 3)
- HAPLN2 (hyaluronan and proteoglycan link protein 2)
- KCNH8 (potassium voltage-gated channel subfamily H member 8)
- KCNJ10 (potassium inwardly rectifying channel subfamily J member 10)
- KCNJ9 (potassium inwardly rectifying channel subfamily J member 9)
- KCNQ3 (potassium voltage-gated channel subfamily Q member 3)
- KIRREL3 (kirre like nephrin family adhesion molecule 3)
- KLHL32 (kelch like family member 32)
- LANCL1 (LanC like glutathione S-transferase 1)
- LMTK1 (lemur tail kinase 1)
- MAG (myelin associated glycoprotein)
- MAP6D1 (MAP6 domain containing 1)
- MAPK8IP1 (mitogen-activated protein kinase 8 interacting protein 1)
- MBP (myelin basic protein)
- MOBP (myelin associated oligodendrocyte basic protein)
- MOG (myelin oligodendrocyte glycoprotein)
- MTURN (maturin, neural progenitor differentiation regulator homolog)
- MVB12B (multivesicular body subunit 12B)
- NACAD (NAC alpha domain containing)
- NKAIN2 (sodium/potassium transporting ATPase interacting 2)
- NKX6-2 (NK6 homeobox 2)
- OMG (oligodendrocyte myelin glycoprotein)
- OPALIN (oligodendrocytic myelin paranodal and inner loop protein)
- OTUD7A (OTU deubiquitinase 7A)
- PAQR6 (progestin and adipoQ receptor family member 6)
- PEX5L (peroxisomal biogenesis factor 5 like)
- PIP4K2A (phosphatidylinositol-5-phosphate 4-kinase type 2 alpha)
- PLEKHB1 (pleckstrin homology domain containing B1)
- PLP1 (proteolipid protein 1)
- PPP2R2B (protein phosphatase 2 regulatory subunit Bbeta)
- PRR18 (proline rich 18)
- RAPGEF5 (Rap guanine nucleotide exchange factor 5)
- SCN1A (sodium voltage-gated channel alpha subunit 1)
- SEC14L5 (SEC14 like lipid binding 5)
- SEPTIN4 (septin 4)
- SEPTIN8 (septin 8)
- SH3GL3 (SH3 domain containing GRB2 like 3, endophilin A3)
- SLAIN1 (SLAIN family member 1)
- SLC5A11 (solute carrier family 5 member 11)
- SLCO1A2 (solute carrier organic anion transporter family member 1A2)
- SNX30 (sorting nexin family member 30)
- SRCIN1 (SRC kinase signaling inhibitor 1)
- STMN4 (stathmin 4)
- STX1B (syntaxin 1B)
- SYS1-DBNDD2 (SYS1-DBNDD2 readthrough (NMD candidate))
- SYT11 (synaptotagmin 11)
- TMEM144 (transmembrane protein 144)
- TMEM151A (transmembrane protein 151A)
- TMEM235 (transmembrane protein 235)
- TMEM278 (transmembrane protein 278)
- TP53TG5 (TP53 target 5)
- TPPP (tubulin polymerization promoting protein)
- TTLL7 (tubulin tyrosine ligase like 7)
- TTYH2 (tweety family member 2)
- TUBB4A (tubulin beta 4A class IVa)
- UGT8 (UDP glycosyltransferase 8)
- VSTM2B (V-set and transmembrane domain containing 2B)
- VXN (vexin)
- ZNF536 (zinc finger protein 536)
